abnormality of the forehead
Homo sapiens, Harmonizome dataset HPO Gene-Disease Associations

An anomalyof the forehead. (Human Phenotype Ontology, HP_0000290)

Link: http://compbio.charite.de/hpoweb/showterm?id=HP:0000290
Set type: phenotype
Association: gene-phenotype associations by mapping disease genes to disease phenotypes
Measurement: association by data aggregation

Genes (453):
A2ML1, ABCC8, ABCC9, ABCD3, ACOX1, ACTB, ACTG1, ACTG2, ADK, ADNP, ADSL, AHI1, AIP, AKT3, ALDH18A1, ALG11, ALPL, ALX1, ALX3, ALX4, AMACR, AMER1, ANKRD11, ANTXR1, AP1S1,
AP1S2, AP4E1, ARL13B, ARNT2, ARX, ASNS, ASPM, ASXL1, ATIC, ATP6V0A2, ATP7A, ATR, ATRX, B3GALT6, B3GAT3, B3GLCT, B9D1, B9D2, BAZ1B, BMP1, BMP4, BPNT2, BRAF, BRCA2, BRIP1,
BRWD3, BUB1, BUB1B, BUB3, C12orf57, CAMKMT, CAMTA1, CASK, CC2D2A, CCBE1, CCDC22, CCDC8, CCND2, CD96, CDC6, CDK5RAP2, CDKL5, CDKN1C, CEP135, CEP152, CEP290, CEP41, CEP57, CHRNA7, CHST14,
CHST3, CITED2, CLCN7, CLIP2, COL10A1, COL11A1, COL1A1, COL1A2, COL27A1, COL2A1, COLEC11, COX7B, CPAP, CPLANE1, CPT2, CREBBP, CRPPA, CSPP1, CTNS, CTSD, CTSK, CUL7, CYP27B1, CYP2R1, D2HGDH,
DCHS1, DDR2, DDX11, DDX59, DHCR24, DHCR7, DIS3L2, DLL3, DLX3, DOCK6, DOCK7, DSE, DYM, DYNC1H1, DYNC2H1, DYNC2I1, DYNC2I2, DYRK1A, EBP, EDA, EDA2R, EDAR, EDARADD, EFEMP2, EFNB1,
ELN, EMG1, ERCC1, ERCC2, ERCC4, ERCC5, ERCC6, ERF, ETFA, ETFB, ETFDH, EZH2, FAM111A, FANCA, FANCB, FANCC, FANCD2, FANCE, FANCF, FANCG, FANCI, FANCL, FANCM, FAT4, FBN1,
FBN2, FGD1, FGF10, FGFR1, FGFR2, FGFR3, FH, FLII, FLNA, FLNB, FMR1, FNBP4, FOXC1, FOXG1, FRAS1, FREM2, FUCA1, GABRD, GATA4, GATA5, GATA6, GCDH, GCK, GDF1, GHR,
GJA1, GJA5, GK, GLB1, GLI3, GNE, GNPAT, GNPTAB, GNS, GPC6, GRIP1, GTF2I, GTF2IRD1, H19, HBA1, HBA2, HDAC4, HDAC6, HDAC8, HES7, HIC1, HMGA2, HOXD13, HRAS, HSD17B4,
HSPG2, IDUA, IFT122, IFT43, IFT80, IGBP1, IKBKG, INPP5E, INPPL1, INS, ITCH, JAG1, KANSL1, KAT6B, KCNAB2, KCNJ1, KCNJ11, KCNJ2, KCNJ8, KCNK9, KDM5C, KIF11, KIF22, KIF7, KIFBP,
KPTN, KRAS, LBR, LEMD3, LETM1, LFNG, LIFR, LIG4, LIMK1, LRP2, LRP4, LRP5, LRPPRC, LTBP4, MAGEL2, MAN2B1, MAP2K1, MAP2K2, MBD5, MBTPS2, MCOLN1, MCPH1, MED12, MEF2C, MEGF8,
MEIS2, MESP2, MGP, MID1, MKS1, MMACHC, MMP14, MMP2, MOCS1, MOCS2, MPST, MSX2, MYH3, NALCN, NBAS, NBN, NDE1, NDN, NELFA, NEU1, NFIX, NFKBIA, NHEJ1, NIPBL, NKX2-5,
NOTCH2, NPHP1, NPR2, NRAS, NSD1, NSD2, NSUN2, OBSL1, OCLN, OCRL, OFD1, OPHN1, ORC1, PAFAH1B1, PALB2, PCNT, PDE6D, PDHA1, PEPD, PEX1, PEX10, PEX11B, PEX12, PEX13, PEX14,
PEX16, PEX19, PEX2, PEX26, PEX3, PEX5, PEX6, PEX7, PHEX, PHGDH, PIGL, PIGN, PIGT, PIK3CA, PIK3R1, PIK3R2, PITX2, PLA2G6, PMM2, POC1A, POLE, POLR1C, POLR1D, POR, POU1F1,
PPM1B, PRDM16, PREPL, PSAT1, PTCH1, PTCH2, PTDSS1, PTEN, PTH1R, PTHLH, PTPN11, PUF60, PYCR1, QARS, RAB18, RAB3GAP2, RAD21, RAD51C, RAF1, RAI1, RARS2, RBBP8, RBM8A, RECQL4, RELN,
RFC2, RIT1, RMRP, RNF135, RNU4ATAC, ROR2, RPGRIP1, RPGRIP1L, RPS6KA3, RUNX2, SATB2, SC5D, SEC23A, SERPINH1, SETBP1, SH2B1, SH3PXD2B, SHOC2, SIX6, SKI, SKIC2, SKIC3, SLC12A6, SLC16A2, SLC25A19,
SLC26A2, SLC34A3, SLC3A1, SLC6A8, SLX4, SMARCA2, SMC1A, SMC3, SMOC1, SNRPN, SNX10, SOS1, SOST, SOX2, SOX9, SP7, STAMBP, STAT3, STIM1, STRADA, SUFU, SUMF1, SZT2, TBC1D20, TBC1D7,
TBCE, TBL2, TBX1, TBX2, TBX4, TCF12, TCF4, TCIRG1, TCOF1, TCTN1, TCTN2, TCTN3, TECPR2, TFAP2A, TFAP2B, TGFB1, THOC6, TMCO1, TMEM138, TMEM216, TMEM231, TMEM237, TMEM67, TP63, TRAF6,
TRIM37, TRIP11, TRPS1, TRPV4, TTI2, TUBGCP6, TWIST1, UPF3B, USP9X, VDR, VIPAS39, VPS13B, VPS33B, WASHC5, WDPCP, WDR19, WDR35, WDR62, WNT5A, YWHAE, ZBTB18, ZBTB20, ZC4H2, ZDHHC9, ZFPM2,
ZIC2, ZNF335, ZNF423
